# adult antennal lobe projection neuron VM1 lPN

Organism: Drosophila melanogaster
Source: Alliance of Genome Resources curated wild-type expression

Adult uniglomerular antennal lobe projection neuron from the lateral antennal lobe neuroblast (ALl1) dorsal hemilineage with dendrites that mainly innervate antennal lobe glomerulus VM1 (Bates et al., 2020). The axons of these neurons innervate the lateral horn. There are around two of these per hemisphere, they fasciculate with the medial antennal lobe tract and they are cholinergic (Bates et al., 2020).

Genes expressed here (1):
- Eaat2 (Excitatory amino acid transporter 2): (adult stage, in situ reporter) PMID:21484805

Identifier: FBbt:00007452
Synonyms: VM1 lPN; VM1_lPN
Parent terms: is a adult uniglomerular antennal lobe projection neuron lPN; is a adult olfactory projection neuron; is a antennal lobe projection neuron to mushroom body; is a adult antennal lobe projection neuron to lateral horn; is a adult cholinergic neuron; is a medial antennal lobe tract projection neuron
